microRNA set: RNA splicing via transesterification reactions
Species: Mus musculus
Database: miEAA, miRPathDB GO Biological process mature

microRNAs (7):
- mmu-miR-100-3p
- mmu-miR-186-5p
- mmu-miR-1a-3p
- mmu-miR-203-3p
- mmu-miR-206-3p
- mmu-miR-222-3p
- mmu-miR-7085-3p
